arrhythmogenic right ventricular dysplasia 14
Rattus norvegicus, Rat Genome Database disease ontology annotations

An arrhythmogenic right ventricular dysplasia that characterized by palpitations, chest pain, and presyncope and that has material basis in heterozygous mutation in the CDH2 gene on chromosome 18q12.

Identifier: DOID:0080959
Synonyms: arrhythmogenic right ventricular cardiomyopathy 14; ARVC14; ARVD14; familial arrhythmogenic right ventricular dysplasia 14
Parent terms: is a arrhythmogenic right ventricular cardiomyopathy; is a autosomal dominant disease
Evidence codes: ISO sequence orthology

Genes annotated directly (2):
- Rsrp1 (arginine and serine rich protein 1): ISO from ClinVar PMID:25741868
- Cdh2 (cadherin 2): ISO from OMIM; ISO from ClinVar PMID:25741868
